GO term: neurexin family protein binding
Species: Mus musculus
Database: Gene Ontology annotations
Description: Binding to a neurexin, a synaptic cell surface protein related to latrotoxin receptor, laminin and agrin. Neurexins act as cell recognition molecules at nerve terminals.
Identifier: GO:0042043
Parent terms: is a signaling receptor binding
Aspect: molecular function
Evidence codes: IBA biological aspect of ancestor; IDA direct assay; IEA electronic annotation; IMP mutant phenotype; IPI physical interaction; ISO sequence orthology; ISS sequence or structural similarity; NAS non-traceable author statement

Genes annotated directly (17):
- Nlgn1 (neuroligin 1): enables, IMP PMID:10892652; IPI with Nrxn1 PMID:12796785; IPI with Nrxn1 PMID:19098102; IEA; 1 more
- Nlgn3 (neuroligin 3): enables, IEA; ISS; IBA; ISO
- Cask (calcium/calmodulin dependent serine protein kinase): enables, IDA (occurs in brain) PMID:18054859; ISO; IEA
- Clstn3 (calsyntenin 3): enables, IDA PMID:24094106; IDA PMID:32434929; ISO
- Sytl2 (synaptotagmin-like 2): enables, IDA PMID:11243866; IBA
- Sdcbp (syndecan binding protein): enables, ISO
- Ca11 (carbonic anhydrase 11): enables, IPI with Nrxn1 PMID:28154140; IEA
- Dlg4 (discs large MAGUK scaffold protein 4): enables, NAS PMID:9278515
- Ca10 (carbonic anhydrase 10): enables, IPI with Nrxn1 PMID:28154140; IEA
- Sytl1 (synaptotagmin-like 1): enables, IDA PMID:11243866; IBA
- Nlgn2 (neuroligin 2): enables, IPI with Nrxn2 PMID:21424692; IPI with Nrxn1 PMID:21424692; IEA
- Sytl3 (synaptotagmin-like 3): enables, IDA PMID:11243866; IBA
- Nlgn4l (neuroligin 4-like): enables, ISS; ISO
- Sytl4 (synaptotagmin-like 4): enables, IDA PMID:11243866; IBA
- Sytl5 (synaptotagmin-like 5): enables, IBA
- Cpe (carboxypeptidase E): enables, IEA; ISO
- Lrrtm2 (leucine rich repeat transmembrane neuronal 2): enables, ISO; IEA
